Organism: Homo sapiens
Source: miEAA, NPInter mature

microRNAs (10):
hsa-miR-15b-5p, hsa-miR-16-1-3p, hsa-miR-186-3p, hsa-miR-195-3p, hsa-miR-424-5p, hsa-miR-485-3p, hsa-miR-493-5p, hsa-miR-497-3p, hsa-miR-503-3p, hsa-miR-6884-5p

microRNA set: NONHSAG043851
